# serine binding

Organism: Macaca mulatta
Source: Gene Ontology annotations
Aspect: molecular function
Evidence codes: IEA electronic annotation

Binding to 2-amino-3-hydroxypropanoic acid.

Genes annotated directly (3):
- GRM7 (glutamate metabotropic receptor 7): enables, IEA
- SHMT1 (serine hydroxymethyltransferase 1): enables, IEA
- THNSL2 (threonine synthase like 2): enables, IEA

Identifier: GO:0070905
Synonyms: Ser binding
Parent terms: is a amino acid binding; is a carboxylic acid binding; is a cation binding
